Organism: Mus musculus
Source: Gene Ontology annotations
Aspect: biological process
Evidence codes: IBA biological aspect of ancestor; IEA electronic annotation; IMP mutant phenotype; ISO sequence orthology; ISS sequence or structural similarity

Genes annotated directly (13):
- Atp7b (ATPase, copper transporting, beta polypeptide): involved in, ISO
- Bace1 (beta-site APP cleaving enzyme 1): involved in, IEA
- Nfe2l1 (nuclear factor, erythroid derived 2,-like 1): acts upstream of or within, IMP PMID:24462598 | involved in, IEA
- Hsf1 (heat shock factor 1): involved in, ISS; IEA; ISO
- Nfe2l2 (nuclear factor, erythroid derived 2, like 2): acts upstream of or within, IMP PMID:24462598 | involved in, IEA
- Cyp1a1 (cytochrome P450, family 1, subfamily a, polypeptide 1): involved in, IEA
- Becn1 (beclin 1, autophagy related): involved in, IEA
- Aqp2 (aquaporin 2): involved in, IEA; ISO
- Aqp1 (aquaporin 1): involved in, ISS; IEA; ISO
- Daxx (Fas death domain-associated protein): involved in, ISS; ISO
- Snca (synuclein, alpha): involved in, ISO
- Prnp (prion protein): acts upstream of or within, ISO PMID:16254249 | involved in, IBA
- Atp7a (ATPase, copper transporting, alpha polypeptide): involved in, ISO

Genes annotated directly: involved in, IBA (5):
- Mt1 (metallothionein 1)
- Mt2 (metallothionein 2)
- Mt3 (metallothionein 3)
- Mt4 (metallothionein 4)
- Prnd (prion like protein doppel)

GO term: cellular response to copper ion
Any process that results in a change in state or activity of a cell (in terms of movement, secretion, enzyme production, gene expression, etc.) as a result of a copper ion stimulus.
Identifier: GO:0071280
Synonyms: cellular response to copper
Parent terms: is a response to copper ion; is a cellular response to metal ion
Child terms with annotated genes: cellular detoxification of copper ion (1)
